Disease: cardiac, facial, and digital anomalies with developmental delay
Species: Homo sapiens
Database: GenCC gene-disease validity submissions
Identifier: MONDO:0032572

Genes (1):
- TRAF7 (TNF receptor associated factor 7): definitive (autosomal dominant, Ambry Genetics); definitive (autosomal dominant, Illumina) PMID:22495311 PMID:25961944; strong (autosomal dominant, Labcorp Genetics (formerly Invitae)) PMID:29961569 PMID:32376980; strong (autosomal dominant, PanelApp Australia) PMID:32376980; 2 more
